Organism: Mus musculus
Source: miEAA, miRWalk GO mature

microRNAs (10):
- mmu-miR-135a-5p
- mmu-miR-149-5p
- mmu-miR-15a-5p
- mmu-miR-16-5p
- mmu-miR-17-5p
- mmu-miR-20a-5p
- mmu-miR-34b-5p
- mmu-miR-541-5p
- mmu-miR-7b-5p
- mmu-miR-9-5p

microRNA set: GO0006378 mrna polyadenylation
